Organism: Mus musculus
Source: miEAA, GO Annotations indirect mature

microRNAs (9):
mmu-miR-188-3p, mmu-miR-1894-5p, mmu-miR-207, mmu-miR-290a-5p, mmu-miR-292a-5p, mmu-miR-3057-3p, mmu-miR-324-3p, mmu-miR-692, mmu-miR-712-5p

microRNA set: guanine catabolic process (GO:0006147)
